Disease: Bartter disease type 5
Species: Drosophila melanogaster
Database: Alliance of Genome Resources disease annotations
Description: A Bartter disease that has material basis in mutation in the MAGED2 gene on chromosome Xp11.
Identifier: DOID:0110147
Synonyms: BARTS5; Bartter syndrome, type 5, antenatal, transient; MAGED2-RELATED CONDITION; transient antenatal Bartter syndrome-5
Parent terms: is a Bartter disease
Evidence codes: IEA electronic annotation

Associated genes (1):
- MAGE (MAGE): implicated via orthology, IEA based on MAGED2 (Hsa)
